# LBP-1 (part 1 of 3)

Organism: Homo sapiens
Source: Harmonizome dataset MotifMap Predicted Transcription Factor Targets
Set type: transcription factor
Association: target gene-transcription factor associations predicted using known transcription factor binding site motifs
Measurement: association by computational motif search

Genes (8708):
A1BG, A1BG-AS1, A3GALT2, A4GALT, AACS, AADACL4, AADAT, AAK1, AAMP, AANAT, AARD, AARS1, AASDHPPT, ABAT, ABCA1, ABCA13, ABCA15P, ABCA2, ABCA3, ABCA4, ABCA8, ABCB1, ABCB5, ABCB9, ABCC1,
ABCC10, ABCC11, ABCC12, ABCC13, ABCC5, ABCC6, ABCC6P2, ABCC8, ABCD1, ABCD3, ABCD4, ABCF1, ABCF2, ABCF3, ABCG1, ABHD1, ABHD11, ABHD12, ABHD12B, ABHD13, ABHD14A, ABHD14A-ACY1, ABHD14B, ABHD15, ABHD16A,
ABHD16B, ABHD17A, ABHD17C, ABHD2, ABHD3, ABHD4, ABHD5, ABHD6, ABI2, ABI3BP, ABITRAM, ABL1, ABLIM1, ABLIM2, ABR, ABRACL, ABTB1, ABTB2, ABTB3, ACAA1, ACACA, ACAD8, ACAD9, ACADSB, ACADVL,
ACAN, ACAP3, ACAT1, ACCSL, ACD, ACE, ACER2, ACHE, ACIN1, ACMSD, ACOD1, ACOT11, ACOT13, ACOT7, ACP4, ACP5, ACP7, ACR, ACRBP, ACSBG1, ACSF2, ACSF3, ACSL1, ACSL5, ACSL6,
ACSM3, ACSM5, ACSS2, ACSS3, ACTA1, ACTA2, ACTG2, ACTL10, ACTMAP, ACTN1, ACTN3, ACTR1B, ACTR2, ACTR3C, ACTR5, ACTRT1, ACVRL1, ACY1, ACY3, ADA, ADA2, ADAD2, ADAM11, ADAM12, ADAM15,
ADAM23, ADAM32, ADAM33, ADAM3A, ADAM5, ADAM7, ADAM8, ADAMTS10, ADAMTS12, ADAMTS13, ADAMTS14, ADAMTS2, ADAMTS4, ADAMTS7, ADAMTS8, ADAMTS9-AS2, ADAMTSL2, ADAMTSL4, ADAMTSL5, ADAP2, ADAR, ADARB1, ADARB2-AS1, ADAT2, ADAT3,
ADCK1, ADCK5, ADCY10P1, ADCY2, ADCY3, ADCY4, ADCY5, ADCY6, ADCY7, ADCYAP1R1, ADD1, ADD2, ADD3, ADGB, ADGRA1, ADGRB1, ADGRB2, ADGRD1, ADGRD2, ADGRE4P, ADGRE5, ADGRF1, ADGRF2P, ADGRF5, ADGRG1,
ADGRG3, ADGRG5, ADGRG6, ADGRG7, ADGRL2, ADGRL3, ADHFE1, ADIG, ADIPOR2, ADIRF, ADK, ADM, ADORA2A, ADORA2A-AS1, ADPGK, ADPRH, ADRA1A, ADRA1B, ADRA1D, ADRA2A, ADRA2B, ADRB2, ADRB3, ADSS1, ADTRP,
AEBP1, AEN, AFAP1L1, AFAP1L2, AFDN, AFF3, AFG2B, AFG3L1P, AFG3L2, AFMID, AGAP11, AGAP2, AGAP3, AGBL1, AGBL2, AGBL4, AGBL5, AGMAT, AGO1, AGO2, AGPAT1, AGPAT2, AGPAT3, AGPAT4, AGPAT5,
AGRN, AGTR1, AGXT, AGXT2, AHCY, AHNAK, AHRR, AHSA1, AHSG, AIF1, AIF1L, AIFM2, AIP, AIPL1, AIRE, AJAP1, AJM1, AK1, AK4, AK5, AK7, AKAP1, AKAP13, AKAP14, AKAP19,
AKAP4, AKAP5, AKAP6, AKAP7, AKAP8, AKAP8L, AKIP1, AKNA, AKNAD1, AKR1A1, AKR1B1, AKR1B10, AKR1D1, AKR7A2, AKR7A3, AKT2, AKT3, AKTIP, ALAS1, ALAS2, ALDH1A1, ALDH1A2, ALDH1A3, ALDH1B1, ALDH1L1,
ALDH2, ALDH3A1, ALDH3A2, ALDH3B1, ALDH5A1, ALDH8A1, ALDOA, ALDOB, ALG10, ALG10B, ALG11, ALG6, ALG8, ALK, ALKAL2, ALKBH6, ALMS1, ALOX12, ALOX12P2, ALOX15, ALOX15P1, ALOX5AP, ALOXE3, ALPG, ALPK3,
ALPL, ALS2, ALS2CL, ALX3, AMBP, AMBRA1, AMDHD2, AMER3, AMFR, AMHR2, AMIGO3, AMMECR1L, AMOT, AMOTL1, AMOTL2, AMPD2, AMPD3, AMPH, AMZ1, AMZ2P1, ANAPC11, ANAPC15, ANAPC16, ANAPC1P1, ANAPC2,
ANAPC4, ANAPC5, ANAPC7, ANG, ANGEL1, ANGPTL4, ANGPTL5, ANGPTL7, ANGPTL8, ANHX, ANK2, ANKDD1A, ANKDD1B, ANKFN1, ANKFY1, ANKHD1, ANKLE2, ANKRA2, ANKRD11, ANKRD13A, ANKRD13B, ANKRD13D, ANKRD16, ANKRD2, ANKRD22,
ANKRD24, ANKRD27, ANKRD33, ANKRD33B, ANKRD40CL, ANKRD42, ANKRD44, ANKRD46, ANKRD6, ANKRD65, ANKRD66, ANKRD9, ANKS1A, ANKS1B, ANKS3, ANKZF1, ANLN, ANO1, ANO10, ANO3, ANO4, ANO5, ANO6, ANO9, ANP32A,
ANP32B, ANP32E, ANPEP, ANTKMT, ANXA13, ANXA2, ANXA3, ANXA6, ANXA8, ANXA9, AOAH, AOC2, AOC3, AOPEP, AOX2P, AP1B1, AP1G1, AP1G2, AP1M1, AP1S2, AP1S3, AP2A1, AP2M1, AP3B2, AP3M2,
AP4E1, AP4S1, AP5M1, AP5S1, APAF1, APBA2, APBA3, APBB3, APC, APC2, APCDD1, APEX1, APEX2, APLF, APLP2, APOA1, APOA4, APOA5, APOBEC2, APOBEC3C, APOBR, APOC1, APOC3, APOD, APOE,
APOF, APOLD1, APOOL, APPL1, APRG1, APRT, APTX, AQP1, AQP10, AQP5, AQP6, AQP9, AR, ARAP1, ARAP2, ARAP3, ARC, AREL1, ARFGAP1, ARFGAP2, ARFGEF2, ARFIP1, ARFIP2, ARG2, ARGLU1,
ARHGAP1, ARHGAP10, ARHGAP11A, ARHGAP11B, ARHGAP15, ARHGAP17, ARHGAP18, ARHGAP19-SLIT1, ARHGAP23, ARHGAP24, ARHGAP25, ARHGAP26-AS1, ARHGAP27, ARHGAP27P1, ARHGAP28, ARHGAP30, ARHGAP32, ARHGAP33, ARHGAP39, ARHGAP42, ARHGAP44, ARHGAP45, ARHGAP5, ARHGAP6, ARHGAP8,
ARHGEF1, ARHGEF10L, ARHGEF11, ARHGEF12, ARHGEF15, ARHGEF16, ARHGEF17, ARHGEF18, ARHGEF2, ARHGEF28, ARHGEF3, ARHGEF34P, ARHGEF37, ARHGEF39, ARHGEF4, ARHGEF40, ARHGEF5, ARHGEF7, ARHGEF9, ARID1A, ARID2, ARID3B, ARID4A, ARID4B, ARID5A,
ARID5B, ARK2N, ARL10, ARL14EP, ARL14EPL, ARL16, ARL2, ARL2-SNX15, ARL4C, ARL5B, ARL5C, ARL6IP4, ARL6IP5, ARL6IP6, ARL8A, ARL9, ARMC5, ARMC7, ARMC8, ARMC9, ARMCX1, ARMCX6, ARMH1, ARMS2, ARNT,
ARNT2, ARPC1B, ARPC5, ARPC5L, ARPP21, ARR3, ARRB2, ARRDC1, ARRDC2, ARRDC4, ARSA, ARSG, ARSI, ART1, ART3, ART4, ART5, ARX, ASAP1-IT1, ASB10, ASB14, ASB15, ASB16, ASB9, ASCC2,
ASCL2, ASCL5, ASF1B, ASGR2, ASH1L-AS1, ASIC1, ASIC2, ASIC4, ASNS, ASPH, ASPHD2, ASPNAT, ASPRV1, ASRGL1, ASS1, ASTE1, ASTN1, ATAD3B, ATAT1, ATCAY, ATF1, ATF2, ATF3, ATF5, ATF6B,
ATF7IP, ATG13, ATG16L1, ATG16L2, ATG2A, ATG4C, ATG4D, ATM, ATMIN, ATN1, ATOH7, ATOSA, ATP10A, ATP10B, ATP10D, ATP11A, ATP11B, ATP12A, ATP13A1, ATP13A2, ATP13A4, ATP13A5, ATP1A1, ATP1A2, ATP1A3,
ATP1A4, ATP1B1, ATP1B4, ATP2A1, ATP2A2, ATP2B1, ATP2B1-AS1, ATP2B2, ATP2B3, ATP2B4, ATP2C1, ATP2C2, ATP4A, ATP4B, ATP5F1D, ATP5F1E, ATP5MC1, ATP5MF, ATP5MG, ATP5MJ, ATP5PD, ATP5PO, ATP6AP2, ATP6V0A1, ATP6V0A2,
ATP6V0B, ATP6V0C, ATP6V0D1, ATP6V1B1, ATP7B, ATP8A2, ATP8B2, ATP8B3, ATP8B5P, ATP9B, ATPAF1, ATPAF2, ATRIP, ATRN, ATRNL1, ATXN7, ATXN7L1, ATXN7L2, AURKA, AURKAP1, AURKB, AUTS2, AVIL, AVP, AVPR2,
AXIN2, AZGP1P1, B2M, B3GALT5, B3GAT1, B3GAT1-DT, B3GAT2, B3GAT3, B3GNT2, B3GNT3, B3GNT5, B3GNT6, B3GNT7, B4GALNT1, B4GALNT3, B4GALNT4, B4GALT2, B4GALT5, B4GALT7, B9D1, BAALC, BABAM2, BACE1, BACE2, BACH1,
BAD, BAG4, BAG6, BAHD1, BAIAP2, BAIAP2-DT, BAIAP2L2, BAIAP3, BAK1, BANF2, BANK1, BANP, BARD1, BARHL2, BARX1, BARX2, BASP1-AS1, BATF, BAX, BAZ2B, BCAM, BCAN, BCAP31, BCAR1, BCAS1,
BCAS3, BCAT2, BCCIP, BCDIN3D-AS1, BCL2L1, BCL2L10, BCL2L13, BCL6, BCL6B, BCL7A, BCL7C, BCO2, BCORL1, BCORP1, BCR, BCRP3, BCYRN1, BDNF-AS, BEAN1, BEND4, BEND7, BEST1, BEST3, BEX2, BFSP2,
BHLHA9, BHLHE22, BHLHE40, BHLHE40-AS1, BHMT, BICC1, BICD2, BICDL1, BICDL2, BICRA, BICRAL, BID, BIK, BIN1, BIN3, BIRC2, BIRC3, BIRC6, BIVM, BLK, BLM, BLOC1S1, BLOC1S3, BLOC1S5-TXNDC5, BLOC1S6,
BLTP1, BLTP2, BLTP3A, BMAL1, BMERB1, BMF, BMP10, BMP2, BMP3, BMP6, BMP7, BMP8A, BMP8B, BMPER, BMPR1A, BMPR1B, BMPR2, BNC2, BNIP3, BNIP3L, BNIP5, BNIPL, BOC, BOD1L1, BOK,
BOLA2, BOP1, BORCS5, BORCS8, BPHL, BPIFA2, BPIFA4P, BPIFB1, BPIFB2, BPIFB3, BPIFB6, BPIFC, BRAP, BRAT1, BRCA2, BRCC3, BRD2, BRD3, BRD3OS, BRD4, BRD8, BRDT, BRF1, BRI3, BRICD5,
BRME1, BRMS1, BRSK1, BRSK2, BRWD1-AS1, BSDC1, BSN, BSND, BSPRY, BSX, BTBD17, BTBD19, BTBD3, BTBD8, BTC, BTF3L4, BTG3, BTK, BTN1A1, BTN2A2, BTNL9, BUB1, C10orf105, C10orf55, C10orf71,
C10orf90, C10orf95, C11orf42, C11orf87, C12orf42, C12orf43, C12orf57, C12orf75, C14orf119, C14orf180, C15orf32, C15orf40, C15orf61, C15orf62, C16orf86, C16orf89, C16orf95, C17orf107, C17orf67, C17orf78, C19orf25, C19orf38, C19orf47, C19orf67, C1GALT1,
C1GALT1C1, C1orf122, C1orf167, C1orf174, C1orf74, C1orf94, C1QA, C1QB, C1QC, C1QL1, C1QTNF1, C1QTNF1-AS1, C1QTNF12, C1QTNF7, C1R, C1RL, C1S, C2, C20orf141, C20orf144, C20orf202, C20orf204, C22orf39, C22orf46P, C2CD3,
C2CD4D, C2orf15, C2orf68, C3orf18, C3orf38, C3orf52, C3orf62, C3orf70, C4A, C4orf33, C5, C5AR2, C5orf47, C5orf58, C6orf132, C7orf57, C8orf33, C8orf34, C9orf50, CA1, CA2, CA5A, CA6, CA7, CA9,
CAB39, CAB39L, CABCOCO1, CABIN1, CABLES1, CABP1, CABP4, CABP7, CABYR, CACHD1, CACNA1B, CACNA1C, CACNA1C-AS4, CACNA1C-IT3, CACNA1D, CACNA1E, CACNA1G, CACNA1G-AS1, CACNA1H, CACNA1I, CACNA1S, CACNA2D2, CACNA2D3, CACNA2D3-AS1, CACNB2,
CACNB3, CACNG1, CACNG4, CACNG5, CACUL1, CADM1, CADM2, CALB2, CALCB, CALCOCO1, CALCOCO2, CALD1, CALHM1, CALHM2, CALHM5, CALM1, CALML4, CALML5, CALML6, CALR, CALY, CAMK1, CAMK1D, CAMK2A, CAMK2B,
CAMK2D, CAMK2G, CAMK2N1, CAMK4, CAMKK1, CAMKK2, CAMKV, CAMSAP3, CAMTA1, CAMTA2, CAND1, CAND2, CAP1, CAPG, CAPN1, CAPN11, CAPN13, CAPN2, CAPN3, CAPN5, CAPN7, CAPNS1, CAPRIN1, CAPS, CAPZA1,
CAPZA2, CARD11, CARD14, CARD19, CARD6, CARD9, CARINH, CARMIL3, CARNS1, CARTPT, CASKIN1, CASKIN2, CASP1, CASP12, CASP16P, CASP2, CASP7, CASP8, CASP8AP2, CASP9, CAST, CASTOR1, CASZ1, CAT, CATSPER1,
CATSPER2, CATSPER2P1, CATSPER3, CATSPER4, CAV2, CAVIN2, CAVIN3, CBFA2T2, CBFA2T3, CBFB, CBLL1, CBLN4, CBR3-AS1, CBR4, CBX2, CBX6, CBY2, CBY3, CC2D1A, CC2D1B, CC2D2A, CCBE1, CCDC102A, CCDC102B, CCDC106,
CCDC116, CCDC12, CCDC120, CCDC124, CCDC126, CCDC13, CCDC13-AS1, CCDC134, CCDC137, CCDC138, CCDC140, CCDC141, CCDC146, CCDC149, CCDC15, CCDC154, CCDC158, CCDC159, CCDC163, CCDC166, CCDC167, CCDC169-SOHLH2, CCDC17, CCDC174, CCDC177,
CCDC18, CCDC180, CCDC190, CCDC196, CCDC197, CCDC200, CCDC26, CCDC27, CCDC28B, CCDC30, CCDC32, CCDC33, CCDC34, CCDC40, CCDC42, CCDC50, CCDC51, CCDC6, CCDC61, CCDC63, CCDC69, CCDC70, CCDC71, CCDC77, CCDC78,
CCDC82, CCDC85A, CCDC85C, CCDC86, CCDC88B, CCDC88C, CCDC93, CCDC9B, CCHCR1, CCL13, CCL14, CCL15, CCL15-CCL14, CCL16, CCL17, CCL18, CCL19, CCL2, CCL21, CCL22, CCL23, CCL25, CCL27, CCL4, CCL4L2,
CCL7, CCM2L, CCN2, CCN3, CCN4, CCN5, CCN6, CCNB1, CCND1, CCNF, CCNG2, CCNJL, CCNYL1, CCR3, CCR5, CCR7, CCR9, CCRL2, CCSER2, CCT5, CCT7, CD14, CD151, CD19, CD1B,
CD1C, CD200, CD22, CD247, CD27, CD274, CD276, CD300C, CD300LB, CD320, CD34, CD37, CD38, CD40LG, CD44, CD48, CD5, CD53, CD58, CD5L, CD6, CD63, CD7, CD74, CD79B,
CD82, CD83, CD84, CD86, CD8A, CD8B, CD9, CD93, CDADC1, CDAN1, CDC14A, CDC14B, CDC16, CDC25B, CDC27, CDC40, CDC42BPB, CDC42SE2, CDC50CP, CDC6, CDC7, CDCA2, CDCA3, CDCA7, CDH11,
CDH12, CDH13, CDH15, CDH16, CDH19, CDH20, CDH22, CDH23, CDH24, CDH3, CDH5, CDH7, CDH8, CDHR1, CDHR2, CDHR3, CDHR4, CDHR5, CDIP1, CDIPT, CDK11A, CDK11B, CDK13, CDK14, CDK15,
CDK16, CDK18, CDK2, CDK2AP1, CDK4, CDK5, CDK5R1, CDK5R2, CDK5RAP2, CDK5RAP3, CDKAL1, CDKL1, CDKL3, CDKL4, CDKL5, CDKN1A, CDKN1B, CDKN1C, CDKN2AIP, CDKN2B-AS1, CDKN2C, CDON, CDR3, CDRT4, CDRT7,
CDS1, CDS2, CDX1, CDX4, CDYL, CDYL2, CEACAM4, CEACAM5, CEBPA, CEBPG, CECR2, CECR3, CEL, CELA2A, CELA2B, CELA3A, CELA3B, CELF1, CELF2, CELF2-AS2, CELF3, CELF4, CELF5, CELF6, CELSR3,
CENPA, CENPM, CENPN, CEP112, CEP128, CEP15, CEP170B, CEP192, CEP350, CEP57L1, CEP68, CEP85, CEP89, CEP95, CEP97, CEPT1, CERCAM, CERNA1, CERS2, CES1P1, CES4A, CES5A, CETP, CFAP100, CFAP157,
CFAP161, CFAP20DC, CFAP263, CFAP54, CFAP65, CFAP68, CFAP70, CFAP74, CFAP92, CFB, CFD, CFDP1, CFH, CFL1, CFLAR, CFLAR-AS1, CFP, CGB3, CGN, CGREF1, CH25H, CHAC1, CHAD, CHADL, CHCHD3,
CHCHD4, CHCT1, CHD3, CHD5, CHD6, CHD7, CHD9, CHERP, CHGA, CHGB, CHI3L2, CHIC1, CHID1, CHIT1, CHKA, CHKB, CHKB-CPT1B, CHMP1A, CHMP4C, CHN2, CHP1, CHPF, CHRD, CHRDL2, CHRFAM7A,
CHRM3, CHRM4, CHRM5, CHRNA2, CHRNA4, CHRNA6, CHRNA7, CHRNA9, CHRNB4, CHRND, CHST1, CHST12, CHST13, CHST14, CHST15, CHST2, CHST3, CHST4, CHST8, CHSY3, CHTF18, CHTOP, CHURC1-FNTB, CIAO3, CIB1,
CIB4, CIBAR1, CIDECP1, CIITA, CILK1, CILP2, CIMAP1A, CIMAP1C, CIMAP2, CIMAP3, CIMIP2A, CIMIP2B, CIMIP2C, CINP, CIP2A, CIRBP-AS1, CIROZ, CISD1, CISD2, CISD3, CISH, CITED1, CITED4, CIZ1, CKB,
CKMT1A, CKMT1B, CKMT2, CLASP1, CLCC1, CLCN2, CLCN4, CLCN7, CLCNKA, CLCNKB, CLDN1, CLDN10, CLDN14, CLDN18, CLDN19, CLDN2, CLDN25, CLDN5, CLDND2, CLEC11A, CLEC12A, CLEC17A, CLEC18B, CLEC18C, CLEC1B,
CLEC2L, CLEC4GP1, CLECL1, CLIC1, CLIC3, CLIC4, CLIC5, CLIP1, CLIP2, CLIP4, CLK2, CLK3, CLK4, CLLU1, CLLU1-AS1, CLMP, CLN3, CLN6, CLNK, CLOCK, CLRN1, CLRN3, CLSTN2, CLSTN3, CLTA,
CLTC, CLU, CLUH, CLUL1, CLVS1, CLYBL, CMAS, CMC1, CMC2, CMC4, CMIP, CMPK2, CMSS1, CMTM2, CMTM3, CMTM5, CMTM8, CMYA5, CNGA3, CNGB1, CNIH3, CNKSR2, CNN1, CNNM2, CNNM4,
CNOT11, CNOT12, CNOT3, CNOT4, CNOT6, CNOT6L, CNOT7, CNP, CNPPD1, CNRIP1, CNTN2, CNTN4, CNTN4-AS2, CNTN6, CNTNAP1, CNTNAP2, CNTNAP4, CNTNAP5, CNTRL, COBL, COBLL1, COCH, COG2, COG3, COG4,
COG8, COIL, COL11A2, COL14A1, COL15A1, COL16A1, COL17A1, COL18A1, COL1A2, COL20A1, COL28A1, COL2A1, COL4A1, COL4A2, COL4A3, COL4A5, COL4A6, COL6A1, COL6A3, COL6A5, COL7A1, COL8A2, COL9A2, COLEC10, COLEC11,
COLEC12, COLGALT2, COMMD10, COMMD2, COMMD5, COMMD7, COMMD9, COMP, COMTD1, COP1, COPB2, COPE, COPG2, COPRS, COPS3, COPS7B, COPS8, COPS9, COPZ2, COQ2, COQ8A, COQ8B, COQ9, CORO1A, CORO1B,
CORO2B, CORO7, CORO7-PAM16, CORT, COX11, COX5A, COX6B1, COX7A1, COX8C, CPA1, CPA2, CPA3, CPA5, CPA6, CPAMD8, CPB2, CPD, CPEB1, CPEB3, CPEB4, CPED1, CPLANE2, CPLX2, CPLX3, CPLX4,
CPN1, CPNE1, CPNE2, CPNE3, CPNE4, CPO, CPS1, CPSF1, CPSF3, CPSF4, CPSF4L, CPSF6, CPT1B, CPT1C, CPT2, CPXM2, CPZ, CR2, CRABP1, CRABP2, CRACD, CRAT, CRB1, CRBN, CRCP,
CRCT1, CREB3L1, CREB3L3, CREB3L4, CREB5, CREBL2, CREG1, CRELD2, CRHR1, CRHR2, CRIP2, CRIPT, CRIPTO, CRIPTO3, CRISPLD2, CRLF1, CRLS1, CROCC, CROT, CRP, CRTAP, CRTC1, CRY2, CRYAA, CRYBA2,
CRYBB2, CRYBB2P1, CRYBB3, CRYBG1, CRYBG2, CRYL1, CRYZL1, CSAD, CSDC2, CSF1, CSF1R, CSF2, CSF2RB, CSF3, CSF3R, CSGALNACT2, CSK, CSMD1, CSMD2, CSMD3, CSNK1A1, CSNK1D, CSNK1G2, CSNK2A3, CSPG4,
CSPP1, CSRNP1, CSRNP3, CSRP1, CSRP3, CST3, CSTF1, CSTF3, CSTL1, CTAGE1, CTCF, CTDSP1, CTDSP2, CTDSPL, CTNNA1, CTNNA2, CTNNAL1, CTNNB1, CTNNBL1, CTNND1, CTNS, CTRB1, CTRB2, CTSD, CTSH,
CTSW, CTSZ, CTTN, CTTNBP2NL, CTU2, CTXN1, CUBN, CUL4A, CUL5, CUL7, CUX1, CWC25, CWC27, CWH43, CX3CL1, CX3CR1, CXCL12, CXCL13, CXCL6, CXCL9, CXCR2, CXCR3, CXCR6, CXorf49B, CXXC5,
CYB561D1, CYB5D2, CYB5R1, CYB5R2, CYBB, CYBC1, CYC1, CYCS, CYFIP1, CYFIP2, CYLD, CYMP, CYP11A1, CYP17A1, CYP19A1, CYP1A1, CYP1A2, CYP21A2, CYP26A1, CYP26B1, CYP26C1, CYP27C1, CYP2B6, CYP2C19, CYP2E1,
CYP2F1, CYP2S1, CYP2W1, CYP3A5, CYP46A1, CYP4A11, CYP4B1, CYP4F3, CYP4X1, CYP8B1, CYSLTR2, CYSTM1, CYTH1, CYTH3, CYTOR, CYYR1, D2HGDH, DAAM1, DAAM2, DAB1, DAB2IP, DACH2, DACT1, DACT3-AS1, DAGLA,
DAGLB, DALRD3, DAND5, DAOA-AS1, DAP, DAPK1, DAPK2, DAPP1, DAXX, DBF4, DBH, DBH-AS1, DBIL5P, DBNDD1, DBNDD2, DBP, DCAF10, DCAF11, DCAF12, DCAF13, DCAF17, DCAF4, DCAF5, DCAF6, DCAF8,
DCAKD, DCBLD1, DCC, DCDC1, DCK, DCLK1, DCLRE1B, DCST2, DCSTAMP, DCTD, DCTN1, DCTN2, DCTN3, DCUN1D2, DCUN1D3, DCUN1D4, DDB1, DDHD1, DDI2, DDIT4, DDO, DDOST, DDR1, DDR2, DDRGK1,
DDT, DDX11, DDX11L11, DDX12P, DDX17, DDX18, DDX19A, DDX19B, DDX23, DDX24, DDX25, DDX31, DDX39A, DDX4, DDX41, DDX42, DDX43, DDX49, DDX55, DDX56, DDX59, DDX6, DECR1, DEDD2, DEF8,
DEFB1, DEFB106A, DEFB115, DEFB119, DEFB123, DEFB129, DEFB135, DEFB136, DEGS1, DEGS2, DELEC1, DENND10P1, DENND1A, DENND1B, DENND2A, DENND2B, DENND3, DENND4A, DENND5A, DENND5B, DEPDC5, DEPDC7, DEPP1, DEPTOR, DES,
DET1, DEXI, DGAT1, DGAT2, DGAT2L6, DGCR2, DGCR6L, DGCR8, DGKA, DGKB, DGKD, DGKG, DGKQ, DGKZ, DGLUCY, DHDDS, DHRS1, DHRS11, DHRS12, DHRS13, DHRS2, DHRS3, DHRS4, DHRS4L2, DHRS7B,
DHRS7C, DHRS9, DHX15, DHX16, DHX32, DHX8, DHX9, DIABLO, DIAPH1, DIAPH2, DIAPH3, DIAPH3-AS2, DICER1, DIDO1, DIMT1, DIO2-AS1, DIP2A, DIP2C, DIPK1B, DIPK2B, DIRAS3, DIRC3, DIS3L, DIS3L2, DISP3,
DIXDC1, DKK1, DKK4, DLC1, DLEC1, DLEU2, DLEU7, DLEU7-AS1, DLG2, DLG3, DLG5, DLG5-AS1, DLGAP1, DLGAP1-AS1, DLGAP1-AS3, DLGAP1-AS4, DLGAP2, DLGAP3, DLGAP4, DLL1, DLL3, DLL4, DLX1, DLX3, DLX4,
DLX5, DLX6, DLX6-AS1, DMAC2L, DMBT1, DMBX1, DMC1, DMGDH, DMKN, DMRT1, DMRT2, DMRT3, DMTN, DMWD, DMXL1, DNAAF10, DNAAF19, DNAAF3, DNAAF5, DNAAF8, DNAH1, DNAH11, DNAH12, DNAH17, DNAH17-AS1,
DNAH2, DNAH3, DNAH6, DNAH9, DNAJA1, DNAJA4, DNAJB12, DNAJB2, DNAJB4, DNAJC1, DNAJC11, DNAJC13, DNAJC14, DNAJC17, DNAJC18, DNAJC2, DNAJC21, DNAJC22, DNAJC25, DNAJC25-GNG10, DNAJC4, DNAJC5, DNAJC5B, DNAJC6, DNAJC7,
DNAL1, DNAL4, DNASE1L2, DNASE1L3, DNASE2B, DNHD1, DNM1, DNM1P35, DNM2, DNM3, DNMT1, DNMT3B, DNPEP, DOC2B, DOC2GP, DOCK1, DOCK10, DOCK11, DOCK2, DOCK3, DOCK4, DOCK5, DOCK7, DOCK8, DOCK9,
DOK1, DOK2, DOK4, DOK7, DONSON, DORIP1, DOT1L, DPEP3, DPF1, DPF3, DPH1, DPH2, DPH3P1, DPH5, DPM2, DPP3, DPP4, DPP6, DPP7, DPPA2P3, DPPA3, DPT, DPY19L3, DPYD, DPYD-AS1,
DPYSL2, DPYSL3, DPYSL4, DPYSL5, DQX1, DRAXIN, DRC1, DRC10, DRC4, DRC7, DRD2, DRD5, DRG1, DRG2, DRGX, DROSHA, DRP2, DSCAM, DSCAM-IT1, DSCAML1, DSCR10, DSCR4, DSCR9, DSE, DST,
DSTN, DSTYK, DTHD1, DTL, DTNA, DTNB, DTX2, DTX3, DTX3L, DTX4, DUOXA1, DUS1L, DUS3L, DUSP12, DUSP15, DUSP18, DUSP22, DUSP5, DUSP6, DUSP7, DUSP8, DUSP9, DVL1, DVL3, DYDC2,
DYNC1I2, DYNC2I1, DYNC2I2, DYNLL1, DYNLL2, DYNLRB1, DYRK1B, DYRK2, DYRK4, DYSF, DZANK1, DZIP1L, DZIP3, E2F3, E2F4, E2F7, E2F8, EBAG9, EBF1, EBF3, EBLN1, EBPL, ECE2, ECEL1, ECHDC2,
ECI1, ECI2, ECPAS, ECRG4, ECSCR, ECT2L, EDA, EDC4, EDEM2, EDF1, EDN2, EDN3, EDNRB, EEF1D, EEF1DP3, EEF2K, EEF2KMT, EEPD1, EFCAB11, EFCAB14, EFCAB14-AS1, EFCAB3, EFCAB5, EFCAB6, EFCAB7,
EFCAB9, EFHC1, EFHC2, EFHD2, EFL1, EFL1P1, EFNA1, EFNA2, EFNA3, EFNA5, EFNB3, EFR3A, EFR3B, EFTUD2, EGF, EGFEM1P, EGFL7, EGFLAM, EGFR, EGFR-AS1, EGLN1, EGOT, EGR1, EGR2, EHBP1,
EHBP1L1, EHD1, EHD3, EHD4, EHHADH, EHHADH-AS1, EHMT1, EI24, EIF2A, EIF2AK4, EIF2B3, EIF2B5, EIF2D, EIF3CL, EIF3D, EIF3F, EIF3G, EIF3J-DT, EIF3K, EIF3M, EIF4E1B, EIF4EBP1, EIF4EBP3, EIF4ENIF1, EIF6,
ELAC1, ELAPOR1, ELAVL2, ELAVL4, ELF3, ELF5, ELFN1, ELFN2, ELL, ELMO2, ELMOD3, ELN, ELP4, ELP5, ELP6, EMBP1, EMC8, EMC9, EME2, EMID1, EMILIN1, EMILIN2, EMILIN3, EML1, EML2,
EML3, EML5, EML6, EMP1, EN2, ENAH, ENDOD1, ENDOU, ENGASE, ENO1-AS1, ENO2, ENO3, ENO4, ENOPH1, ENOX1, ENOX2, ENPP2, ENPP3, ENPP4, ENTPD1, ENTPD2, ENTPD3, ENTPD4, ENTPD6, ENTPD8,
ENTR1, ENTREP2, ENTREP3, ENY2, EOLA2, EOMES, EP400, EPAS1, EPB41, EPB41L1, EPB41L3, EPB41L4A, EPB41L4A-AS1, EPHA1, EPHA1-AS1, EPHA10, EPHA3, EPHA6, EPHA8, EPHB2, EPHB4, EPHB6, EPHX1, EPHX2, EPHX4,
EPN2, EPN2-AS1, EPN2-IT1, EPN3, EPPIN, EPS15L1, EPS8L2, EPS8L3, EPSTI1, EPYC, ERBB3, ERBIN, ERC1, ERC2, ERCC2, ERCC3, ERCC6L2, ERCC6L2-AS1, EREG, ERF, ERFE, ERG, ERGIC1, ERI1, ERI2,
ERI3, ERLIN2, ERLN, ERMN, ERMP1, ERN2, ERO1B, ERP27, ERRFI1, ERVK13-1, ERVMER34-1, ESAM, ESM1, ESPL1, ESPN, ESPNL, ESR1, ESR2, ESRP1, ESRRA, ESS2, ESYT1, ESYT2, ESYT3, ETFA,
ETHE1, ETNK2, ETS1, ETS2, ETV3, ETV4, ETV5, ETV6, ETV7, EVA1A, EVA1B, EVA1C, EVC, EVC2, EVI5L, EVL, EVX1, EWSAT1, EWSR1, EXD3, EXO5, EXOC2, EXOC3L1, EXOC3L4, EXOC4,
EXOC6, EXOC7, EXOSC2, EXOSC4, EXT2, EXTL1, EXTL3, EYA2, EYA4, EYS, EZH1, EZH2, EZR, F11, F13A1, F2, F2R, F2RL1, F2RL3, F3, FAAH, FAAP20, FABP2, FABP3, FABP9,
FADS2, FADS3, FADS6, FAH, FAHD1, FAM107A, FAM110A, FAM110B, FAM110C, FAM114A1, FAM117B, FAM120A, FAM120A2P, FAM120B, FAM131A, FAM131C, FAM135A, FAM135B, FAM138C, FAM13A, FAM13A-AS1, FAM149A, FAM149B1, FAM162A, FAM162B,
FAM163A, FAM163B, FAM167A-AS1, FAM170A, FAM171A2, FAM171B, FAM174A, FAM174B, FAM178B, FAM180A, FAM180B, FAM181A, FAM181B, FAM186B, FAM193A, FAM193B, FAM217A, FAM217B, FAM226B, FAM227B, FAM228A, FAM229A, FAM229B, FAM234A, FAM234B,
FAM24A, FAM24B, FAM3B, FAM3D, FAM53B, FAM53C, FAM76A, FAM78A, FAM78B, FAN1, FANCC, FANCD2, FANCG, FANK1, FANK1-AS1, FARP1, FARP2, FARSA, FAS, FASLG, FASN, FASTK, FASTKD2, FASTKD4, FAT3,
FAT4, FATE1, FBF1, FBH1, FBL, FBLIM1, FBLN1, FBLN2, FBN1, FBN2, FBP1, FBRS, FBRSL1, FBXL13, FBXL19, FBXL22, FBXL3, FBXL6, FBXL8, FBXL9P, FBXO11, FBXO2, FBXO24, FBXO25, FBXO28,
FBXO3, FBXO34, FBXO36, FBXO39, FBXO42, FBXO43, FBXO9, FBXW10, FBXW4, FBXW7, FBXW8, FBXW9, FCAMR, FCER1G, FCER2, FCGR1BP, FCGR2A, FCHO2, FCHSD1, FCHSD2, FCN1, FCN3, FCRL5, FCRL6, FCRLA,
FCRLB, FCSK, FDFT1, FDPS, FDX2, FDXR, FECH, FEM1B, FENDRR, FER1L4, FER1L5, FER1L6-AS1, FERMT1, FERMT3, FES, FETUB, FEV, FEZ1, FEZF1, FFAR3, FFAR4, FGD2, FGD3, FGD4, FGD5,
FGD6, FGF10, FGF12, FGF17, FGF21, FGF22, FGF3, FGF5, FGF6, FGF8, FGFR1, FGFR2, FGFR3, FGFRL1, FGG, FGGY, FHAD1, FHIP1A, FHIP1B, FHL1, FHL2, FHL3, FHOD1, FHOD3, FIBCD1,
FIBP, FICD, FILIP1L, FIRRM, FITM1, FKBP15, FKBP1A, FKBP2, FKBP8, FKRP, FKTN, FLACC1, FLAD1, FLI1, FLII, FLJ16124, FLJ16779, FLJ22184, FLJ31104, FLJ38576, FLJ40288, FLJ42627, FLJ44313, FLJ44511, FLJ44635,
FLJ45079, FLJ45513, FLJ46066, FLNA, FLNB, FLNC, FLRT1, FLT1, FLT4, FLVCR2, FLYWCH1, FLYWCH2, FMN1, FMNL1, FMNL2, FMNL3, FMO1, FMO5, FMR1, FN1, FNBP1, FNBP4, FNDC10, FNDC11, FNDC3B,
FNDC4, FNDC9, FNTB, FOS, FOSL2, FOXA3, FOXB1, FOXB2, FOXC2, FOXE1, FOXE3, FOXF1, FOXF2, FOXI1, FOXJ2, FOXJ3, FOXK1, FOXK2, FOXL1, FOXN1, FOXN3, FOXO3, FOXP1, FOXP2, FOXP3,
FOXS1, FPGS, FRA10AC1, FRAS1, FREY1, FRG1, FRMD4A, FRMD4B, FRMD5, FRMD6, FRMPD1, FRMPD2, FRMPD4, FRS3, FRY, FRYL, FSAF1, FSCN1, FSCN2, FSCN3, FSD1, FSD2, FSTL1, FSTL3, FTCDNL1,
FTL, FTLP10, FTSJ3, FUBP3, FUCA2, FURIN, FUT3, FUT8, FUT9, FUZ, FXR1, FXR2, FXYD1, FXYD2, FXYD3, FXYD6, FYB2, FYRD1, G3BP1, G6PD, GAB1, GAB2, GABARAP, GABARAPL1, GABBR1,
GABPB2, GABRA5, GABRB2, GABRD, GABRE, GABRG2, GABRG3, GABRP, GABRQ, GABRR2, GABRR3, GAD1, GADD45G, GAK, GAL3ST4, GALC, GALE, GALK1, GALNT11, GALNT13, GALNT14, GALNT15, GALNT16, GALNT17, GALNT2,
GALNT7, GALNT8, GALR1, GALR2, GAN, GAPDH, GAPDHS, GAPVD1, GAREM1, GARIN1B, GARIN2, GARIN5A, GAS2, GAS2L1, GAS2L3, GAS6, GAST, GATA1, GATA2, GATA3, GATA6, GATAD2A, GATAD2B, GATD3, GATM,
GBA1, GBA1LP, GBA2, GBA3, GBF1, GBX2, GCA, GCGR, GCH1, GCHFR, GCLC, GCM1, GCN1, GCNT2, GCNT7, GCOM1, GDA, GDAP2, GDE1, GDF10, GDF11, GDF5-AS1, GDF6, GDF9, GDI1,
GDI2, GDNF, GDPD1, GDPD2, GDPD4, GDPD5, GEMIN6, GEN1, GET3, GFAP, GFI1, GFOD1, GFOD2, GFRA3, GFRA4, GFRAL, GGA3, GGACT, GGH, GGN, GGNBP2, GGPS1, GGT1, GGT5, GGTA1P,
GHDC, GHR, GHRL, GHSR, GIGYF1, GIGYF2, GIMAP1, GIMAP1-GIMAP5, GIMAP5, GIPC1, GIT2, GJA4, GJA9, GJB1, GJB2, GJB3, GJB4, GJB5, GJB6, GJC1, GJC2, GJD2, GK, GKN1, GLB1,
GLB1L, GLB1L2, GLB1L3, GLCCI1, GLG1, GLI1, GLI2, GLI4, GLIS1, GLIS2, GLMP, GLP1R, GLRA4, GLRB, GLRX, GLRX2, GLRX3, GLS2, GLT8D1, GLT8D2, GLYCAM1, GLYCTK, GMDS, GMIP, GMPPA,
GMPPB, GNA11, GNA13, GNAI2, GNAL, GNAQ, GNAS, GNAS-AS1, GNAT3, GNAZ, GNB1, GNB1L, GNB2, GNB3, GNB5, GNG10, GNG13, GNG2, GNG3, GNG8, GNGT2, GNL2, GNL3, GNLY, GNMT,
GNPAT, GNPTAB, GNPTG, GNRH1, GNRH2, GOLGA1, GOLGA2, GOLGA3, GOLGA7B, GOLGB1, GON4L, GOPC, GORASP2, GOSR1, GP9, GPA33, GPAA1, GPAM, GPANK1, GPAT2, GPATCH2L, GPATCH3, GPATCH4, GPBAR1, GPBP1,
GPC4, GPC6, GPD1, GPD1L, GPD2, GPHA2, GPHB5, GPI, GPIHBP1, GPLD1, GPM6B, GPNMB, GPR108, GPR135, GPR137B, GPR139, GPR146, GPR148, GPR150, GPR151, GPR153, GPR157, GPR15LG, GPR161, GPR162,
GPR17, GPR176, GPR180, GPR19, GPR20, GPR21, GPR22, GPR26, GPR31, GPR34, GPR35, GPR37L1, GPR39, GPR50, GPR52, GPR55, GPR6, GPR61, GPR62, GPR78, GPR83, GPR84, GPRASP3, GPRC5B, GPRC5C,
GPRIN1, GPRIN2, GPRIN3, GPS1, GPS2, GPSM1, GPT, GPT2, GPX1, GPX3, GRAMD1A, GRAMD1B, GRAMD1C, GRAMD4, GRAP, GRAP2, GRB7, GREM1, GREM2, GREP1, GRHL3, GRIA1, GRIA2, GRID1, GRIK1,
GRIK1-AS1, GRIK2, GRIK4, GRIK5, GRIN1, GRIN2A, GRIN2C, GRIN2D, GRIN3B, GRK1, GRK5, GRK6, GRK7, GRM1, GRM2, GRM4, GRM7, GRM8, GRN, GRPEL1, GRTP1, GSAP, GSC, GSC2, GSDMA,
GSDMB, GSDMD, GSEC, GSKIP, GSN, GSTCD, GSTM1, GSTM2, GSTM3, GSTM4, GSTM5, GSTO2, GSTP1, GSTT1, GSTT4, GSX1, GSX2, GTF2E1, GTF2E2, GTF2H2C, GTF2H5, GTF2I, GTF2IRD1, GTF2IRD2, GTF2IRD2B,
GTF3C1, GTF3C2, GTF3C3, GTF3C4, GTPBP1, GTSE1, GUCA2B, GUCY1A2, GUCY1B1, GUCY2C, GUCY2EP, GUF1, GUK1, GULP1, GUSB, GXYLT2, GYG1, GYPA, GYPC, GYS1, GYS2, GZMB, GZMH, GZMK, H1-1,
H1-8, H2AC25, H2AC2P, H2AC6, H2BC17, H2BC18, H2BC26, H2BC3, H2BC7, H3C12, H3C13, H4C13, H4C16, H4C3, H6PD, HAAO, HABP2, HABP4, HACD1, HACD2, HACL1, HACL2, HADH, HADHA, HADHB
